Organism: Homo sapiens
Source: Probes & Drugs

Targets (4):
- HTT (huntingtin): biochemical pActivity 6.25
- LEF: biochemical pActivity 5.0
- SMN1 (survival of motor neuron 1, telomeric): biochemical pActivity 6.3
- TRPC5 (transient receptor potential cation channel subfamily C member 5): cellular pActivity 4.81

Compound: PD232860
